Organism: Mus musculus (genes given as human orthologs)
Source: Harmonizome dataset MPO Gene-Phenotype Associations
Set type: phenotype
Association: gene-phenotype associations from phenotyping studies of knockout mice
Measurement: association by various assays depending on phenotype

Genes (23):
ADD2, ANK1, BCS1L, CCKBR, CP, EPB41, GLMP, HAMP, HFE, HJV, HK1, HYAL2, IREB2, KLF1, LTF, NFE2L2, PRKAG1, SLC11A2, SLC40A1, SPTA1, STEAP3, TFR2, TRIB1

Set: increased liver iron level
increase in the amount of iron present in the liver tissue (Mammalian Phenotype Ontology, MP_0008807)
Link: http://www.informatics.jax.org/searches/Phat.cgi?id=MP:0008807
